# Pneumonia in children

Organism: Homo sapiens
Source: DisGeNET, all sources
Class: Disease or Syndrome

Score below 0.1, mostly text-mined (15):
- CASP3 (caspase 3)
- CHI3L1 (chitinase 3 like 1)
- CYP2B6 (cytochrome P450 family 2 subfamily B member 6)
- EPHX1 (epoxide hydrolase 1)
- GSTM1 (glutathione S-transferase mu 1)
- GSTM2 (glutathione S-transferase mu 2)
- IL1RN (interleukin 1 receptor antagonist)
- IL17A (interleukin 17A)
- IL18 (interleukin 18)
- CCL5 (C-C motif chemokine ligand 5)
- TLR3 (toll like receptor 3)
- ARHGEF5 (Rho guanine nucleotide exchange factor 5)
- TIMELESS (timeless circadian regulator)
- BET1 (Bet1 golgi vesicular membrane trafficking protein)
- HAVCR1 (hepatitis A virus cellular receptor 1)

UMLS: C3825816
